Compound: TCPOBOP
Species: Homo sapiens
Database: Probes & Drugs

Targets (5):
- APEX1 (apurinic/apyrimidinic endodeoxyribonuclease 1): biochemical pActivity 4.4
- CHRM1 (cholinergic receptor muscarinic 1): biochemical pActivity 6.55
- LMNA (lamin A/C): biochemical pActivity 5.35
- SMN1 (survival of motor neuron 1, telomeric): biochemical pActivity 5.4
- TSHR (thyroid stimulating hormone receptor): biochemical pActivity 4.5
